Organism: Arabidopsis thaliana
Source: Plant Cistrome DAP-seq (O'Malley et al. 2016)
Assay: DAP-seq on native, methylated leaf genomic DNA
Peaks: 2445
Target rule: peak summit from 1,000 bp upstream to 200 bp downstream of the gene start

Genes with a peak near their start (1473):
A/N-InvC, AAE14, AAE17, AAE3, AAP7, ABCB27, ABCB3, ABCC13, ABCC5, ABCF1, ABCF2, ABCF5, ABCG1, ABCG16, ABCG25, ABCI19, ABCI21, ABF3, ABIL1, ACA8, ACC2, ACR1, ACR6, ACR7, ACR8,
ACX2, ADF3, ADH1, ADK, ADT5, AE7, AGL21, AGL41, AGL91, AGO1, AGT2, AGT3, AGY1, AHL18, AIR12, AIRP2, AK-HSDH I, AK-HSDH II, ALB3, ALDH12A1, ALDH2C4, ALDH5F1, ALG3, ALIS5, ALMT1,
AMY3, ANT1, ANTR2, APK2B, APPR6, APR2, APS1, AQI, ARA12, ARD4, ARF19, ARL, ARO2, ARP8, ASG1, ASG4, ASIL2, ASN1, ASP3, AT1G01240, AT1G02074, AT1G02660, AT1G02670, AT1G03040, AT1G03050,
AT1G03260, AT1G03270, AT1G03440, AT1G03520, AT1G04420, AT1G05340, AT1G05805, AT1G06000, AT1G06010, AT1G06120, AT1G07030, AT1G07820, AT1G07830, AT1G07870, AT1G08170, AT1G08890, AT1G09460, AT1G09520, AT1G10020, AT1G10090, AT1G10350, AT1G11230, AT1G11380, AT1G11480, AT1G11880,
AT1G11960, AT1G11970, AT1G12070, AT1G12120, AT1G12130, AT1G12423, AT1G12570, AT1G12600, AT1G13640, AT1G13820, AT1G14205, AT1G14345, AT1G14490, AT1G15140, AT1G15150, AT1G15165, AT1G15170, AT1G15175, AT1G15180, AT1G15320, AT1G15330, AT1G16290, AT1G16500, AT1G16790, AT1G17615,
AT1G18090, AT1G18270, AT1G18310, AT1G18320, AT1G18360, AT1G18610, AT1G18740, AT1G18770, AT1G18773, AT1G19000, AT1G19140, AT1G19210, AT1G19680, AT1G19840, AT1G19880, AT1G20170, AT1G20180, AT1G20225, AT1G20230, AT1G20940, AT1G20970, AT1G21326, AT1G21440, AT1G21510, AT1G21670,
AT1G21680, AT1G21770, AT1G21790, AT1G21950, AT1G21975, AT1G22767, AT1G22850, AT1G22860, AT1G23040, AT1G23440, AT1G23710, AT1G23830, AT1G24530, AT1G24580, AT1G25300, AT1G25422, AT1G26665, AT1G26790, AT1G27000, AT1G27150, AT1G27330, AT1G27420, AT1G27470, AT1G27480, AT1G27670,
AT1G27930, AT1G27990, AT1G28395, AT1G28530, AT1G28540, AT1G28680, AT1G28820, AT1G28830, AT1G29310, AT1G29560, AT1G29870, AT1G30630, AT1G30640, AT1G30660, AT1G31150, AT1G31270, AT1G33102, AT1G33590, AT1G33600, AT1G33610, AT1G34340, AT1G34420, AT1G44000, AT1G47970, AT1G47980,
AT1G49680, AT1G49870, AT1G50450, AT1G50732, AT1G50920, AT1G51560, AT1G52220, AT1G52325, AT1G52590, AT1G52600, AT1G52615, AT1G52618, AT1G52905, AT1G52990, AT1G53025, AT1G53163, AT1G53340, AT1G53400, AT1G53560, AT1G53600, AT1G53620, AT1G53935, AT1G54200, AT1G54310, AT1G54640,
AT1G56220, AT1G56385, AT1G59950, AT1G61240, AT1G61370, AT1G62181, AT1G62420, AT1G63290, AT1G63860, AT1G63880, AT1G64050, AT1G64065, AT1G64120, AT1G64130, AT1G64470, AT1G64618, AT1G67410, AT1G67480, AT1G67700, AT1G67785, AT1G67792, AT1G68300, AT1G68430, AT1G68440, AT1G68650,
AT1G69570, AT1G69800, AT1G69890, AT1G70480, AT1G70750, AT1G70949, AT1G70950, AT1G71350, AT1G71710, AT1G72020, AT1G72030, AT1G72510, AT1G72820, AT1G73020, AT1G73120, AT1G73130, AT1G73170, AT1G73390, AT1G73860, AT1G73875, AT1G73885, AT1G73920, AT1G74300, AT1G74370, AT1G74730,
AT1G74770, AT1G74780, AT1G74840, AT1G75090, AT1G75590, AT1G75600, AT1G75620, AT1G75730, AT1G75740, AT1G75770, AT1G75800, AT1G76020, AT1G76290, AT1G76600, AT1G77220, AT1G77370, AT1G77480, AT1G77770, AT1G77810, AT1G78020, AT1G78070, AT1G78140, AT1G78150, AT1G78230, AT1G78910,
AT1G78995, AT1G79150, AT1G79160, AT1G79630, AT1G80550, AT1G80555, AT1G80570, AT1G80850, AT2G01023, AT2G01422, AT2G01554, AT2G01580, AT2G01900, AT2G03250, AT2G03740, AT2G04190, AT2G05430, AT2G08986, AT2G15320, AT2G15555, AT2G15695, AT2G15950, AT2G15960, AT2G17590, AT2G17880,
AT2G18340, AT2G18876, AT2G19210, AT2G19310, AT2G19320, AT2G19410, AT2G20250, AT2G21030, AT2G21040, AT2G21300, AT2G21720, AT2G21780, AT2G21960, AT2G22080, AT2G22241, AT2G23171, AT2G23790, AT2G24440, AT2G24550, AT2G25430, AT2G27330, AT2G27340, AT2G28200, AT2G28730, AT2G28940,
AT2G28990, AT2G29070, AT2G29628, AT2G29810, AT2G30000, AT2G30100, AT2G31130, AT2G31271, AT2G32020, AT2G32315, AT2G32320, AT2G33250, AT2G34450, AT2G34460, AT2G34620, AT2G34740, AT2G35880, AT2G36030, AT2G36200, AT2G36571, AT2G36580, AT2G36630, AT2G36632, AT2G37240, AT2G37290,
AT2G37470, AT2G37478, AT2G37480, AT2G37660, AT2G37870, AT2G38000, AT2G38740, AT2G38905, AT2G39170, AT2G39865, AT2G39870, AT2G39950, AT2G40120, AT2G40350, AT2G40400, AT2G40600, AT2G40860, AT2G41190, AT2G41710, AT2G42220, AT2G42750, AT2G43120, AT2G43240, AT2G43390, AT2G43480,
AT2G44660, AT2G45630, AT2G45720, AT2G45820, AT2G45840, AT2G45910, AT2G46290, AT2G46300, AT2G46308, AT2G46520, AT2G46630, AT2G46787, AT2G46850, AT2G47390, AT2G47660, AT2G47710, AT2G47720, AT2G47740, AT2G47780, AT2G48030, AT3G01060, AT3G01570, AT3G01572, AT3G01850, AT3G01860,
AT3G02390, AT3G02400, AT3G02960, AT3G03620, AT3G03680, AT3G03790, AT3G05193, AT3G05260, AT3G05425, AT3G05430, AT3G05460, AT3G05600, AT3G06570, AT3G06590, AT3G06750, AT3G06868, AT3G07150, AT3G07250, AT3G07260, AT3G07350, AT3G07730, AT3G07940, AT3G08650, AT3G08890, AT3G09140,
AT3G09540, AT3G09550, AT3G09670, AT3G09870, AT3G11395, AT3G11415, AT3G11560, AT3G11680, AT3G11780, AT3G11800, AT3G12210, AT3G12320, AT3G13040, AT3G13310, AT3G13510, AT3G13670, AT3G13980, AT3G14067, AT3G14160, AT3G14595, AT3G14700, AT3G14870, AT3G15250, AT3G15251, AT3G15357,
AT3G15440, AT3G15450, AT3G15548, AT3G15550, AT3G16175, AT3G16851, AT3G17500, AT3G17530, AT3G18170, AT3G18350, AT3G18360, AT3G18362, AT3G18420, AT3G18950, AT3G19000, AT3G19035, AT3G20015, AT3G20170, AT3G20340, AT3G21600, AT3G21781, AT3G22090, AT3G22670, AT3G22910, AT3G22968,
AT3G22970, AT3G23080, AT3G23700, AT3G24180, AT3G24190, AT3G24780, AT3G24840, AT3G25160, AT3G25233, AT3G25240, AT3G25880, AT3G26935, AT3G27025, AT3G27360, AT3G27680, AT3G27870, AT3G28430, AT3G28590, AT3G28690, AT3G29075, AT3G29720, AT3G30460, AT3G31910, AT3G42380, AT3G44950,
AT3G46020, AT3G46450, AT3G47160, AT3G47341, AT3G48390, AT3G49140, AT3G49310, AT3G50690, AT3G50850, AT3G50910, AT3G51000, AT3G51200, AT3G51250, AT3G51360, AT3G51470, AT3G51890, AT3G52060, AT3G52070, AT3G52220, AT3G52230, AT3G53040, AT3G53400, AT3G53402, AT3G53640, AT3G53650,
AT3G53830, AT3G53850, AT3G54000, AT3G54130, AT3G54500, AT3G55570, AT3G55573, AT3G56020, AT3G56050, AT3G56140, AT3G56320, AT3G56330, AT3G56350, AT3G56360, AT3G56370, AT3G56580, AT3G56600, AT3G56810, AT3G57540, AT3G57890, AT3G57970, AT3G58060, AT3G58140, AT3G58440, AT3G58450,
AT3G58980, AT3G59052, AT3G59200, AT3G59580, AT3G60200, AT3G61260, AT3G61670, AT3G61826, AT3G61930, AT3G62010, AT3G62060, AT3G62110, AT3G62260, AT3G62710, AT3G63020, AT3G63070, AT4G00040, AT4G00085, AT4G00695, AT4G00840, AT4G01130, AT4G01670, AT4G01860, AT4G01865, AT4G01880,
AT4G01883, AT4G02005, AT4G02110, AT4G02940, AT4G03010, AT4G03340, AT4G05070, AT4G05071, AT4G08330, AT4G09060, AT4G09432, AT4G09750, AT4G10730, AT4G10970, AT4G11355, AT4G12360, AT4G12370, AT4G12432, AT4G13010, AT4G13530, AT4G14490, AT4G14500, AT4G14620, AT4G14622, AT4G14720,
AT4G14900, AT4G15080, AT4G15120, AT4G15470, AT4G15620, AT4G16155, AT4G16540, AT4G16630, AT4G16660, AT4G17540, AT4G18580, AT4G18590, AT4G18920, AT4G19130, AT4G19140, AT4G19550, AT4G20690, AT4G20700, AT4G20760, AT4G21260, AT4G21310, AT4G21926, AT4G22820, AT4G24100, AT4G24110,
AT4G24920, AT4G25620, AT4G25660, AT4G26450, AT4G26630, AT4G26810, AT4G27840, AT4G29390, AT4G29400, AT4G29610, AT4G29905, AT4G30490, AT4G30500, AT4G30830, AT4G31115, AT4G31150, AT4G31310, AT4G31330, AT4G31510, AT4G32030, AT4G32105, AT4G32285, AT4G32330, AT4G32480, AT4G32670,
AT4G32750, AT4G32760, AT4G33550, AT4G33560, AT4G33625, AT4G33980, AT4G34630, AT4G34840, AT4G35170, AT4G35720, AT4G35850, AT4G36245, AT4G36600, AT4G36820, AT4G37220, AT4G37240, AT4G37480, AT4G37895, AT4G38060, AT4G38401, AT4G38410, AT4G38700, AT4G38810, AT4G39050, AT4G39420,
AT4G39700, AT4G39986, AT4G40011, AT4G40085, AT5G01075, AT5G01260, AT5G02090, AT5G02220, AT5G02430, AT5G02570, AT5G02580, AT5G02811, AT5G02940, AT5G02950, AT5G02960, AT5G03285, AT5G03320, AT5G04000, AT5G04090, AT5G05200, AT5G05210, AT5G05220, AT5G05250, AT5G05330, AT5G06220,
AT5G06865, AT5G07090, AT5G08139, AT5G09940, AT5G10070, AT5G10080, AT5G10190, AT5G10340, AT5G10740, AT5G10745, AT5G10980, AT5G10990, AT5G11090, AT5G11700, AT5G12940, AT5G14105, AT5G14370, AT5G14500, AT5G15190, AT5G15500, AT5G15510, AT5G15910, AT5G15948, AT5G15950, AT5G16110,
AT5G16120, AT5G16375, AT5G16500, AT5G16990, AT5G17233, AT5G17750, AT5G18320, AT5G18340, AT5G18450, AT5G18460, AT5G18470, AT5G18590, AT5G18850, AT5G18910, AT5G18920, AT5G19390, AT5G20190, AT5G21940, AT5G22190, AT5G22450, AT5G22788, AT5G22920, AT5G23280, AT5G23470, AT5G23890,
AT5G24155, AT5G24580, AT5G24810, AT5G24820, AT5G24940, AT5G24970, AT5G24980, AT5G25280, AT5G25550, AT5G27760, AT5G27920, AT5G37040, AT5G37710, AT5G37910, AT5G39240, AT5G39350, AT5G39520, AT5G39535, AT5G40290, AT5G40660, AT5G40670, AT5G40945, AT5G41050, AT5G41060, AT5G42050,
AT5G42570, AT5G42680, AT5G43100, AT5G43540, AT5G43550, AT5G43770, AT5G44060, AT5G44260, AT5G45660, AT5G45690, AT5G45700, AT5G45740, AT5G45745, AT5G45790, AT5G45840, AT5G46380, AT5G46390, AT5G47180, AT5G47190, AT5G47380, AT5G47400, AT5G47550, AT5G47590, AT5G48320, AT5G48610,
AT5G49540, AT5G49700, AT5G50136, AT5G50140, AT5G50230, AT5G50460, AT5G51000, AT5G51010, AT5G51110, AT5G51340, AT5G51830, AT5G51980, AT5G52420, AT5G52430, AT5G52950, AT5G52960, AT5G52980, AT5G52990, AT5G53050, AT5G53270, AT5G53490, AT5G53910, AT5G54300, AT5G54540, AT5G54760,
AT5G55040, AT5G55045, AT5G55660, AT5G55950, AT5G56100, AT5G56190, AT5G57100, AT5G57345, AT5G57650, AT5G57655, AT5G58090, AT5G58100, AT5G58150, AT5G58160, AT5G58400, AT5G58800, AT5G59080, AT5G59680, AT5G59740, AT5G59990, AT5G60630, AT5G61100, AT5G61190, AT5G62420, AT5G62710,
AT5G63190, AT5G63380, AT5G64490, AT5G64500, AT5G64780, AT5G64790, AT5G64850, AT5G64910, AT5G64970, AT5G64980, AT5G65120, AT5G65130, AT5G65166, AT5G65205, AT5G65260, AT5G65440, AT5G66050, AT5G66340, AT5G66480, AT5G66580, AT5G66650, AT5G66740, AT5G66810, AT5G67140, AT5G67410,
ATAF1, ATATH8, ATB' BETA, ATG8E, ATG8G, ATH13, ATK1, ATLP-1, ATOEP16-2, ATS3, AtS40-3, ATSDI1, ATSPO11-1, ATTPPA, ATTRX4, AUG6, BAG2, BAG7, BAK1, BAM1, BAM2, BAM4, BBD1, BBX27, BBX28,
BBX29, BCE2, BGLU25, BGLU43, BGLU44, BIP3, BOA, BOR5, BRCA2(IV), BRCA2B, BRU6, BRXL4, BSK3, BT2, BTS, BUG22, bZIP, c-NAD-MDH1, CAB2, CAC1, CALS1, CALS5, CAM2, CAM3, CAP1,
CaS, CAT2, CAX7, CBF1, CCB3, CDF1, CDF2, CDF3, CDT1B, CEJ1, CESA1, CGLD27, CH1, CID6, CIPK12, CIPK16, CIPK22, ckl4, CLH1, CLS, CLT1, CNI1, CNX1, COL2, COL5,
COR27, COR314-TM2, COR413-PM1, COR413IM1, CP12-1, CPA, CPI1, CPK15, CPK30, CPL3, Cpn60beta3, CPR5, CRF1, CRF3, CRF4, CRF5, CRL, CRR3, CRSH, CRT1a, CRU3, CRY3, CS26, CSN5B, CSP3,
CW9, CYCB2;3, CYCD1;1, CYCD3;3, CYCP2;1, CYCT1;2, CYP71A15, CYP71B34, CYP81D4, CYP97B3, CYSA, CYTC-2, DAA1, DAL1, DAW1, DDL, DEAR2, DER1, DGAT3, DGD1, DGK1, DHAR3, DHDPS1, DHDPS2, DIN10,
DIN4, DL1E, DMC1, DOF4.7, DREB2C, DRT112, DUF4, DUF6, ECA4, ECP63, EDA6, EDA8, EDL3, EDR2, eIF4E3, ELF3, ELF7, EMB2766, EMB975, ENDO5, ENODL11, ENODL16, EP3, EPC1, EPR1,
ERD10, ERD2, ERF15, ERF8, ETC1, ETFQO, ETP1, EX1, EXL4, EXLA2, EXO70H3, EXPA2, FBA1, FBP, FBS1, FD1, FH6, FIM1, FKF1, FLC, FMO, FTSH8, FUS9, FUT4, FZL,
GALS2, GAPCP-1, GAPCP-2, GATA7, GB1, GBF2, GBSS1, GDPD2, GDPD5, GH3.1, GH3.3, GH9A1, GH9A3, GH9B16, GI, GIF3, GLX1, GLYI4, GLYI7, GolS10, GolS2, GolS3, GPX5, GPX6, GPX8,
GRF8, GRP2, GRP2B, GSTF8, GSTL3, GSTU1, GTE2, GTE7, GTE8, GTL1, GUT1, H2AXA, HA11, HA3, HAB1, HAOX2, HB17, HCF109, HCF244, HDG12, HEME2, HGO, HHP3, HIRA, HIS1-3,
HIT3, HMGA, HMGB3, HON4, HON5, HPR, HR2, HRD, HSA32, HSFA3, HSL1, Hsp70-2, HTA12, HTB11, HTB9, HVA22K, HXK2, HY2, I-2, IBR5, IDH-V, IKU1, IMD2, iqd32, ISU1,
IWS1, JAC1, KAI2, KAT2, KCO5, KICP-02, KIN10, KIN2, KINESIN-12B, KLCR2, KNU, KUP3, LCV2, LDOX, LEA14, LHB1B1, LHB1B2, LHCA1, LHCA4, Lhca5, Lhca6, LHCB2.2, LHCB2.3, LON2, LPPepsilon1,
LPR1, LSF1, LTO1, MAF3, MAN7, MAPKKK14, MAPKKK18, MBD7, MC4, MCCA, MCM8, MEB2, MEE31, MEE62, MEF20, MGH3, MGT7, MIOX2, MIPS1, MIPS2, MIR165a, MIR172b, MKK10, MPK15, MPK20,
MPK5, MRH1, MRL1, MSH4, MSL2, MSRB1, MTP11, MYB105, MYB61, MYBC1, NAC032, NAC046, NAC089, NAC096, NAC2, NAC3, NAD-ME2, NEK6, NET2C, NF-YA1, NF-YB5, NF-YC9, NHD1, NHX3, NMD3,
NOL, NPY3, NQR, NRAMP4, NTL8, NTMC2T6.2, NUDT2, NYC1, NYE1, ORP1C, OTLD1, OTP81, OXS2, p24beta2, P58IPK, PAA2, PABN1, PAO3, PAP16, PAP24, PD1, PDIL1-3, PDIL2-2, PDS1, PDV1,
PERK14, PETE1, PEX12, PGIP2, PGR5-LIKE A, PHB1, PI4K GAMMA 7, PIF4, PIMT2, PIN4, PIP5K6, PLPB, PMEPCRF, PP2-A15, PPD1, PPI2, PRA1.A3, PRN, PROPEP1, PRR3, PRR5, PRR7, PRR9, PRS2, PSAE-1,
PSAE-2, PSAH-1, PSAH2, PSAL, PSAN, PSB27, PSB28, PSB29, PSBP-1, PSBP-2, PSBQA, PSBR, PSBTN, PSBX, PSI-P, PSY1, PTAC16, PTF1, PUB29, PUB9, PUM18, PYE, PYR4, PYRB, RAB1A,
RAB1C, RAB28, RABA1c, RABA2b, RABA2c, RABA4a, RABA4B, RABG3E, RAD23C, RALFL21, RBCS1A, RBL, RBOHB, RD20, RDM1, REN1, RGF6, RHL2, RIBA2, RIBA3, RKP, RLP1, RLP16, RMA2, ROPGEF6,
RPA70C, RPC14, RPL23AA, RPL27, RPL3P, RPN12b, RPS15AD, RSH3, RUG2, RVE1, RVE2, SAC8, SAG20, SAH7, SAR1B, SBE2.1, SBPASE, scpl1, scpl17, scpl20, SCPL49, SD3, SDG11, SDG14, SDG21,
SDH2-3, SEC22, SEC61 BETA, SEN1, SEX4, SFH12, SHL1, SIG4, SIP2, SIP2;1, SIP4, SIRANBP, SK20, SK21, SKIP16, SKIP6, SKP2A, SmD3, SMO1-2, SNRK2.3, SNRK2.7, SOL1, SPHK1, SPHK2, SPL5,
SQE6, SQS1, SRF2, SRF3, SRG3, SRPK4, SRS4, SS1, STE1, STP14, STR18, STV1, STY1, STY17, STY8, SUC1, SUC5, SULTR1;2, SWI1, SWP, SYN2, TAF14, TAPX, TAT7, TBL19,
TBL27, TBL36, TBL45, TBP1, TET2, TET3, THIC, TIC, Tic22-III, Tic62, TIL, TIM10, TIM17-1, TIN1, TKL, TLP-3, TMAC2, TOC1, TOC132, TPC1, TPPF, TPPH, TRFL3, TRFL6, TRM34,
TRM5, TROL, TRP1, TRX-M4, TSPO, TTL, TZP, U3D, UBC16, UBC18, UBC3, UGE1, UGP1, UGT75B1, UKL3, UMAMIT11, UMAMIT9, UNE11, UNE18, UNE5, UPL4, UVR3, UXS3, VAB1, VHP2;2,
VPS41, VPS46.2, VRN5, VTI1B, WNK6, WOX5, WRKY35, WRKY51, XID, XIK, XRCC4, XTH6, XTH7, XTH9, YCF37, YLMG2, YSL6, YUC8, ZFHD1, ZFWD1, ZIF1, ZIFL2, ZKT

Regulon: bZIP2 binding targets
Family: bZIP
Product: basic leucine-zipper 2
GEO sample: GSM1925775
